dopamine uptake
Drosophila melanogaster, Gene Ontology annotations

The directed movement of dopamine into a cell.

Identifier: GO:0090494
Parent terms: is a catecholamine uptake
Child terms with annotated genes: dopamine uptake involved in synaptic transmission (1)
Aspect: biological process
Evidence codes: IDA direct assay

Genes annotated directly (1):
- DAT (Dopamine transporter): involved in, IDA PMID:11125028; IDA PMID:12606774
